Disease: Perry syndrome
Species: Homo sapiens
Database: GenCC gene-disease validity submissions
Identifier: MONDO:0008201

Genes (1):
- DCTN1 (dynactin subunit 1): moderate (autosomal dominant, Ambry Genetics); strong (autosomal dominant, Genomics England PanelApp); strong (autosomal dominant, Labcorp Genetics (formerly Invitae)) PMID:24881494; supportive (autosomal dominant, Orphanet); 1 more
